Panel: Genetic Epilepsy
Organism: Homo sapiens
Source: PanelApp Australia gene panels (green: diagnostic grade; amber: borderline; red: low evidence) (part 1 of 5)
This panel was used by the Australian Genomics Epilepsy Flagship and is a consensus panel used and maintained by VCGS and RMH. This panel has been compared with the Genomics England Genetic Epilepsy panel and all discrepancies have been resolved, with reciprocal reviews provided to Genomics England, Feb 2020. The panel includes genes causing syndromic and metabolic conditions where epilepsy is a prominent and/or common feature. If clinical features suggestive of a metabolic or other multi-system disorder are present, we recommend also applying the other clinically relevant panels (e.g. mitochondrial). This is a consensus panel for the Gene-STEPs study (International Precision Child Health Partnership).
Parent terms: is a Neurology and neurodevelopmental disorders

Genes on the panel (1182):
- CHD4: green, (monoallelic; Sifrim-Hitz-Weiss syndrome, MIM# 617159; Childhood idiopathic epilepsy and sinus arrhythmia) PMID:27479907 PMID:27616479
- AP3D1: amber, (biallelic; Hermansky-Pudlak syndrome 10, MIM# 617050) PMID:30472485
- NDUFA1: green, (x-linked; Mitochondrial complex I deficiency, nuclear type 12 MIM#301020) PMID:29506883 PMID:19185523
- RNH1: green, (biallelic; Encephalopathy, acute, infection-induced, susceptibility to, 12 MIM#620461) PMID:37191094
- SCN1B: green, (both monoallelic and biallelic; Developmental and epileptic encephalopathy (MONDO:0100062); generalized epilepsy with febrile seizures plus (MONDO:0018214)) PMID:19710327 PMID:28218389
- SMS: green, (x-linked; Mental retardation X-linked Snyder-Robinson type, 309583) PMID:30237987
- GTF3C3 (general transcription factor IIIC subunit 3): green, (biallelic; Neurodevelopmental disorder with dysmorphic facies, brain anomalies, and seizures, MIM# 621201)
- SPTBN4: green, (biallelic; Neurodevelopmental disorder with hypotonia, neuropathy, and deafness MIM#617519) PMID:28540413 PMID:28940097
- CUL3: amber, (monoallelic; Neurodevelopmental disorder with or without autism or seizures, MIM# 619239; Global developmental delay) PMID:32341456
- DLG4: green, (monoallelic; Intellectual developmental disorder, autosomal dominant 62 MIM#618793) PMID:33597769
- ASNS: green, (biallelic; Asparagine synthetase deficiency, MIM#615574; microcephaly) PMID:24139043 PMID:25227173
- SERAC1 (serine active site containing 1): green, (biallelic; 3-methylglutaconic aciduria with deafness, encephalopathy, and Leigh-like syndrome	MIM#614739) PMID:24997715
- KDM5C: green, (x-linked; Intellectual developmental disorder, X-linked syndromic, Claes-Jensen type MIM# 300534; MONDO:0010355) PMID:23246292 PMID:32279304
- SLC4A4: green, (monoallelic; Progressive macrocephaly-brain edema disorder, MIM# 621716) PMID:33439394 PMID:41841191
- AARS2 (alanyl-tRNA synthetase 2, mitochondrial): amber, (biallelic; Combined oxidative phosphorylation deficiency 8, 614096; Leukoencephalopathy progressive with ovarian failure, 615889) PMID:21549344 PMID:25817015
- SON (SON DNA and RNA binding protein): green, (monoallelic; ZTTK syndrome MIM#617140) PMID:27545680
- D2HGDH: green, (biallelic; D-2-hydroxyglutaric aciduria MIM#600721) PMID:25778941 PMID:31349060
- L2HGDH: green, (biallelic; L-2-hydroxyglutaric aciduria MIM#236792)
- SOX11: red, (monoallelic; Intellectual developmental disorder with microcephaly and with or without ocular malformations or hypogonadotropic hypogonadism MIM#615866)
- SCN2A: green, (monoallelic; Seizures, benign familial infantile, 3, MIM# 607745; Developmental and epileptic encephalopathy 11, MIM# 613721) PMID:19786696 PMID:23662938
- SCN10A: amber, (biallelic; Neurodevelopmental disorder (MONDO#0700092), SCN10A-related)
- MT-TH: green, (mitochondrial; Mitochondrial disease (MONDO:0044970), MT-TH-related) PMID:12682337 PMID:14967777
- XPR1: amber, (monoallelic; Basal ganglia calcification, idiopathic, 6 MIM#616413)
- NAGA (alpha-N-acetylgalactosaminidase): amber, (biallelic; Schindler disease, type I and type II 609241) PMID:8782044 PMID:31468281
- MED27: green, (biallelic; Neurodevelopmental disorder with spasticity, cataracts, and cerebellar hypoplasia	MIM#619286) PMID:33443317
- KMT2C: green, (monoallelic; Kleefstra syndrome 2, MIM# 617768; Neurodevelopmental disorder, MONDO:0700092, KMT2C-related) PMID:39013459
- KCNJ10: green, (biallelic; SESAME syndrome, MIM# 612780) PMID:19289823 PMID:19420365
- PNPLA8: green, (biallelic; Complex neurodevelopmental disorder, MONDO:0100038, PNPLA8-related)
- PSPH: amber, (biallelic; Phosphoserine phosphatase deficiency, MIM#614023) PMID:25080166 PMID:26589312
- IRF2BPL: green, (monoallelic; Neurodevelopmental disorder with regression, abnormal movements, loss of speech, and seizures, MIM# 618088) PMID:30057031 PMID:30166628
- CCDC88C: green, (biallelic; Hydrocephalus, congenital, 1	MIM#236600)
- SLC19A3: green, (biallelic; Thiamine metabolism dysfunction syndrome 2 (biotin- or thiamine-responsive encephalopathy type 2) MIM#607483) PMID:23269594
- GALC: green, (biallelic; Krabbe disease, MIM# 245200; MONDO:0009499) PMID:20886637
- NUP214: green, (biallelic; Encephalopathy, acute, infection-induced, susceptibility to, 9, MIM# 618426; epileptic encephalopathy) PMID:31178128 PMID:30758658
- IBA57: red, (biallelic; Multiple mitochondrial dysfunctions syndrome 3 MIM#615330)
- DENND2B: green, (monoallelic; Neurodevelopmental disorder (MONDO:0700092), DENND2B-related)
- CSMD1: green, (biallelic; complex neurodevelopmental disorder MONDO:0100038)
- MDH2: green, (biallelic; Developmental and epileptic encephalopathy 51 MIM#617339) PMID:27989324 PMID:34766628
- RELN: green, (monoallelic; {Epilepsy, familial temporal lobe, 7}, MIM# 616436; MONDO:0014639) PMID:28142128
- RBL2: amber, (biallelic; Brunet-Wagner neurodevelopmental syndrome, MIM# 619690) PMID:32105419
- SLC16A2: green, (x-linked; Allan-Herndon-Dudley syndrome, MIM# 300523) PMID:15980113 PMID:31410843
- PURA: green, (monoallelic; Neurodevelopmental disorder with neonatal respiratory insufficiency, hypotonia, and feeding difficulties (OMIM 616158)) PMID:25439098 PMID:25342064
- MT-TS1: green, (mitochondrial; Mitochondrial disease (MONDO:0044970), MT-TS1-related) PMID:7669057 PMID:9778262
- FGF13: green, (x-linked; Developmental and epileptic encephalopathy 90, MIM# 301058; Intellectual disability) PMID:33245860
- ITGB4: red, (biallelic; Epidermolysis bullosa, junctional 5A, intermediate	MIM#619816; Epidermolysis bullosa, junctional 5B, with pyloric atresia MIM#226730)
- CUX2: green, (monoallelic; Epileptic encephalopathy, early infantile, 67, MIM#618141) PMID:2963073 PMID:29795476
- RTN4IP1 (reticulon 4 interacting protein 1): green, (biallelic; Optic atrophy 10 with or without ataxia, mental retardation, and seizures, MIM#616732) PMID:26593267 PMID:31077085
- GLB1: green, (biallelic; GM1-gangliosidosis, type I MIM#230500; GM1-gangliosidosis, type II MIM# 230600) PMID:24156116
- SHROOM4: green, (x-linked; epilepsy, idiopathic generalised, SHROOM4-related, MONDO:0005579) PMID:35663265
- CHD1: green, (monoallelic; Pilarowski-Bjornsson syndrome, MIM#617682) PMID:28866611
- NDUFS6: amber, (biallelic; Mitochondrial complex I deficiency, MIM#252010) PMID:15372108 PMID:19259137
- KRAS (KRas proto-oncogene, GTPase): green, (monoallelic; Oculoectodermal syndrome, somatic MIM#600268; Schimmelpenning-Feuerstein-Mims syndrome, somatic mosaic MIM#163200) PMID:37722300
- ELOVL4 (ELOVL fatty acid elongase 4): green, (biallelic; Ichthyosis, spastic quadriplegia, and mental retardation (MIM#614457)) PMID:22100072 PMID:24571530
- GRIA3: green, (x-linked; Intellectual developmental disorder, X-linked, syndromic, Wu type (MIM#300699)) PMID:32977175 PMID:17989220
- FDFT1: green, (biallelic; Squalene synthase deficiency, MIM# 618156) PMID:29909962
- TMEM184B: green, (monoallelic; Neurodevelopmental disorder (MONDO:0700092), TMEM184B-related) PMID:39006436
- PIK3CA: green, (monoallelic; Megalencephaly-capillary malformation-polymicrogyria syndrome, somatic, MIM#602501)
- CCDC88A: green, (biallelic; PEHO syndrome-like, 617507) PMID:26917597 PMID:30392057
- TMEM161B: green, (biallelic; Neurodevelopmental disorder, MONDO:0700092, TMEM161B-related) PMID:37486637 PMID:36669109
- GCSH: green, (biallelic; Multiple mitochondrial dysfunctions syndrome 7, MIM#	620423) PMID:36190515
- TFE3: green, (x-linked; Intellectual developmental disorder, X-linked, syndromic, with pigmentary mosaicism and coarse facies, MIM# 301066; Intellectual disability) PMID:30595499 PMID:31833172
- SLC45A1: amber, (biallelic; Intellectual developmental disorder with neuropsychiatric features, MIM# 617532) PMID:28434495
- GABBR2: green, (monoallelic; Developmental and epileptic encephalopathy 59, MIM# 617904) PMID:29100083 PMID:25262651
- PCYT2: green, (biallelic; intellectual disability; regression) PMID:31637422
- ACTB: green, (monoallelic; Baraitser-Winter syndrome 1 243310 Thrombocytopenia 8, with dysmorphic features and developmental delay, MIM# 620475)
- OCLN: green, (biallelic; Pseudo-TORCH syndrome 1, MIM#251290) PMID:20727516 PMID:32240828
- MMACHC: green, (biallelic; Methylmalonic aciduria and homocystinuria, cblC type MIM#277400) PMID:27604308 PMID:16311595
- TUBGCP2: green, (biallelic; Pachygyria, microcephaly, developmental delay, and dysmorphic facies, with or without seizures, OMIM # 618737) PMID:31630790
- NALCN: green, (both monoallelic and biallelic; Congenital contractures of the limbs and face, hypotonia, and developmental delay - MIM#616266; Hypotonia, infantile, with psychomotor retardation and character) PMID:30167850 PMID:25683120
- SLC25A12 (solute carrier family 25 member 12): green, (biallelic; Developmental and epileptic encephalopathy 39, MIM# 612949) PMID:19641205 PMID:24515575
- CUL1: green, (monoallelic; Neurodevelopmental disorder, MONDO:0700092, CUL1-related)
- PCCA: green, (biallelic; Propionicacidemia - MIM#606054) PMID:17966092 PMID:10101253
- SHH (sonic hedgehog signaling molecule): green, (other; Hypothalamic hamartoma)
- COL3A1: green, (biallelic; Polymicrogyria with or without vascular-type ehlers-danlos syndrome, MIM # 618343)
- MICAL1: amber, (monoallelic; Autosomal dominant epilepsy with auditory features (ADEAF)) PMID:29394500 PMID:21638339
- WDR47: green, (biallelic; Complex neurodevelopmental disorder MONDO:0100038, WDR47-related) PMID:39609633
- SYNJ1: green, (biallelic; Developmental and epileptic encephalopathy 53, MIM# 617389) PMID:32435303 PMID:27435091
- ACTL6B: green, (both monoallelic and biallelic; Epileptic encephalopathy, early infantile, 76, MIM#	618468; Intellectual developmental disorder with severe speech and ambulation defects, MIM#	618470) PMID:31134736 PMID:31031012
- SNAP25: green, (monoallelic; Neurodevelopmental disorder, MONDO:0700092, SNAP25-related) PMID:25003006 PMID:29100083
- SYN1 (synapsin I): green, (x-linked; Epilepsy, X-linked, with variable learning disabilities and behaviour disorders, MIM# 300491; Intellectual developmental disorder, X-linked 50, MIM# 300115) PMID:14985377 PMID:21441247
- PARP6: green, (monoallelic; Intellectual disability; Epilepsy) PMID:34067418
- TDP2: green, (biallelic; Spinocerebellar ataxia, autosomal recessive 23, 616949) PMID:24658003 PMID:30109272
- CHD2: green, (monoallelic; Epileptic encephalopathy, childhood-onset (MIM # 615369))
- RORB: green, (monoallelic; {Epilepsy, idiopathic generalized, susceptibility to, 15} (MIM#618357), AD; Genetic generalized epilepsy (GGE)) PMID:27352968 PMID:32162308
- RNASEH2A: green, (biallelic; Aicardi-Goutieres syndrome 4 MIM#610333) PMID:15870678 PMID:25604658
- GABRA3: green, (x-linked; Epilepsy, X-linked 2, with or without impaired intellectual development and dysmorphic features, MIM#	301091)
- AFF3: green, (monoallelic; KINSSHIP syndrome, MIM# 619297; Intellectual disability) PMID:31388108 PMID:33961779
- AGMO: green, (biallelic; Neurodevelopmental disorder, MONDO:0700092, AGMO-related) PMID:31555905 PMID:27000257
- CYFIP2: green, (monoallelic; Epileptic encephalopathy, early infantile, 65, MIM#618008) PMID:29534297
- ADAT3: amber, (biallelic; Mental retardation autosomal recessive 36, 615286) PMID:26842963 PMID:23620220
- CPT1A: green, (biallelic; CPT deficiency, hepatic, type IA, MIM# 255120) PMID:12189492 PMID:33565078
- EIF2S3: green, (x-linked; MEHMO syndrome MIM# 300148) PMID:33714664 PMID:32799315
- ADGRV1: green, (both monoallelic and biallelic; Epilepsy, MONDO:0005027, ADGRV1-related) PMID:29266188 PMID:29261713
- HEATR5B: amber, (biallelic; Pontocerebellar hypoplasia MONDO:0020135, HEATR5B-related) PMID:33824466
- KAT5: green, (monoallelic; Neurodevelopmental disorder with dysmorphic facies, sleep disturbance, and brain abnormalities (NEDFASB), MIM#619103; Severe global developmental delay) PMID:32822602
- POLR1A: amber, (monoallelic; Acrofacial dysostosis, Cincinnati type MIM#616462)
- PCCB: green, (biallelic; Propionicacidemia - MIM#606054) PMID:7386459 PMID:9683601
- ATP6V0A2: green, (biallelic; Cutis laxa, type IIA,219200) PMID:18157129 PMID:22773132
- ASAH1: green, (biallelic; Spinal muscular atrophy with progressive myoclonic epilepsy, 159950) PMID:8955159 PMID:22703880
- POMGNT1: green, (biallelic; Muscular dystrophy-dystroglycanopathy (congenital with brain and eye anomalies, type A, 8 MIM#614830) PMID:27391550 PMID:26908613
- HRAS: green, (monoallelic; Costello syndrome, MIM# 218040) PMID:16329078 PMID:16372351
- PSAP: green, (both monoallelic and biallelic; Combined SAP deficiency, MIM# 611721; Encephalopathy due to prosaposin deficiency, MONDO:0012719) PMID:32201884 PMID:10682309
- TMEM167A (transmembrane protein 167A): green, (biallelic; Microcephaly, epilepsy, and diabetes syndrome MONDO:0100328, TMEM167A-related)
- TBC1D24: green, (biallelic; Developmental and epileptic encephalopathy 16 MIM#615338; DOORS syndrome MIM#220500)
- STEEP1: green, (x-linked; Mental retardation, X-linked 107, MIM# 301013) PMID:29374277 PMID:31822863
- SLC39A8: green, (biallelic; Congenital disorder of glycosylation, type IIn , MIM#616721) PMID:26637978 PMID:26637979
- MT-ND5 (mitochondrially encoded NADH dehydrogenase 5): green, (mitochondrial; Mitochondrial disease (MONDO:0044970), MT-ND5-related) PMID:17400793 PMID:11938446
- UNC80: green, (biallelic; Hypotonia, infantile, with psychomotor retardation and characteristic facies 2, MIM# 616801; MONDO:0014777) PMID:26708751 PMID:26708753
- PUS3: green, (biallelic; Neurodevelopmental disorder with microcephaly and gray sclerae, MIM#	617051) PMID:36125428 PMID:30308082
- IKBKG: green, (x-linked; Incontinentia pigmenti, MIM# 308300) PMID:31874111 PMID:35289316
- TRIM8: green, (monoallelic; Focal segmental glomerulosclerosis and neurodevelopmental syndrome, MIM# 619428; Intellectual disability) PMID:30244534 PMID:27346735
- COQ8A: green, (biallelic; Coenzyme Q10 deficiency, primary, 4 MIM#612016)
- MAST1: green, (monoallelic; Mega-corpus-callosum syndrome with cerebellar hypoplasia and cortical malformations; OMIM #618273) PMID:31721002 PMID:30449657
- MACF1: green, (monoallelic; Lissencephaly 9 with complex brainstem malformation, MIM#	618325) PMID:30471716
- MAGED1 (MAGE family member D1): amber, (x-linked; Neurodevelopmental disorder, MONDO:0700092, MAGED1-related) PMID:42162770
- COG3: amber, (biallelic; Congenital disorder of glycosylation, type IIbb, MIM# 620546)
- TET3: green, (both monoallelic and biallelic; Beck-Fahrner syndrome MIM#618798) PMID:36192301
- GNB1: green, (monoallelic; Intellectual developmental disorder, autosomal dominant 42, MIM# 616973) PMID:32134617
- STAT3: red, (unknown) PMID:36935347
- GLUD1: green, (biallelic; Hyperinsulinism-hyperammonemia syndrome, MIM# 606762) PMID:11214910 PMID:11297618
- HNRNPH2: green, (x-linked; Intellectual developmental disorder, X-linked, syndromic, Bain type MIM#300986) PMID:34907471 PMID:33728377
- ARID1A: green, (monoallelic; Coffin-Siris syndrome 2 #614607) PMID:25168959
- NDUFA6: red, (biallelic; Mitochondrial complex I deficiency, nuclear type 33, MIM#618253) PMID:30245030
- DAB1: red, (biallelic; Neurodevelopmental disorder, MONDO:0700092, DAB1-related)
- GMPPA: amber, (biallelic; Alacrima, achalasia, and impaired intellectual development syndrome (MIM# 615510)) PMID:24035193 PMID:28574218
- TGIF1: red, (monoallelic; Holoprosencephaly 4 MIM#142946)
- OCRL: red, (x-linked; Lowe syndrome MIM#309000) PMID:35919034
- CARS2: green, (biallelic; Combined oxidative phosphorylation deficiency 27, MIM# 616672) PMID:25361775 PMID:25787132
- HPDL: green, (biallelic; Neurodevelopmental disorder with progressive spasticity and brain white matter abnormalities (NEDSWMA), MIM#619026; Progressive neurological disorder) PMID:32707086
- NDUFAF2: green, (biallelic; Mitochondrial complex I deficiency, nuclear type 10 - MIM#618233) PMID:33528536 PMID:34364746
- SLC46A1: green, (biallelic; Folate malabsorption, hereditary MIM# 229050; Decreased Ig levels) PMID:20301716
- DOHH (deoxyhypusine hydroxylase): green, (biallelic; Neurodevelopmental disorder, DOHH-related (MONDO#0700092)) PMID:35858628
- COG6 (component of oligomeric golgi complex 6): amber, (biallelic; Coenzyme Q10 deficiency, primary, 6, MIM#614650)
- DENR: amber, (monoallelic; Neurodevelopmental disorder, MONDO:0700092, DENR-related) PMID:27239039
- SCARB2: green, (biallelic; Progressive Myoclonus Epilepsy, MONDO:0020074; Epilepsy, progressive myoclonic 4, with or without renal failure, MIM #254900) PMID:18308289 PMID:18424452
- LGI1: green, (both monoallelic and biallelic (but biallelic mutations cause a more severe disease form); Epilepsy, familial temporal lobe, 1, MIM# 6000512; Developmental and epileptic encephalopathy 121, MIM# 621475) PMID:18711109 PMID:12205652
- AMT (aminomethyltransferase): green, (biallelic; Glycine encephalopathy MIM#605899; disorder of glycine metabolism) PMID:8188235 PMID:10873393
- CPSF3: green, (biallelic; Neurodevelopmental disorder with microcephaly, hypotonia, and seizures (NEDMHS), MIM#619876) PMID:35121750
- GPRC5B: green, (monoallelic; Megalencephalic leukoencephalopathy with subcortical cysts 3 MIM#620447) PMID:37143309
- TSEN54 (tRNA splicing endonuclease subunit 54): green, (biallelic; Pontocerebellar hypoplasia type 2A, MIM# 277470)
- NSRP1: green, (biallelic; Epilepsy; Cerebral palsy) PMID:34385670
- LMNB2: amber, (biallelic; ?Epilepsy, progressive myoclonic, 9  MIM#616540) PMID:25954030
- CLASP1: red, (biallelic; neurodevelopmental disorder MONDO:0700092, CLASP1-related) PMID:39040917
- ADNP: green, (monoallelic; Helsmoortel-van der Aa syndrome MIM#615873)
- ARV1 (ARV1 fatty acid homeostasis modulator): green, (biallelic; Developmental and epileptic encephalopathy 38, MIM#	617020) PMID:35227294 PMID:27270415
- FRMD5: green, (monoallelic; Neurodevelopmental disorder with eye movement abnormalities and ataxia, MIM# 620094) PMID:36206744
- EIF2AK2: green, (monoallelic; Leukoencephalopathy, developmental delay, and episodic neurologic regression syndrome, MIM# 618877)
- PDE2A: green, (biallelic; Intellectual developmental disorder with paroxysmal dyskinesia or seizures	MIM#619150) PMID:32467598 PMID:32196122
- BRAT1: green, (biallelic; Neurodevelopmental disorder with cerebellar atrophy and with or without seizures, MIM#618056) PMID:26483087 PMID:26494257
- CERT1: green, (monoallelic; Neurodevelopmental disorder with hypotonia, speech delay, and dysmorphic facies (MIM#616351))
- KCNH5: green, (monoallelic; Developmental and epileptic encephalopathy 112, MIM# 620537) PMID:36307226
- ATP5F1E: amber, (biallelic; Mitochondrial complex V (ATP synthase) deficiency, nuclear type 3 MIM#614053)
- PAK2: amber, (monoallelic; Knobloch 2 syndrome MIM#618458) PMID:33693784 PMID:38894571
- OTUD5: amber, (x-linked; Multiple congenital anomalies-neurodevelopmental syndrome, X-linked, MIM# 301056)
- GM2A: green, (biallelic; GM2-gangliosidosis, AB variant MIM#272750) PMID:28417072 PMID:28192816
- TUBB3: green, (monoallelic; Cortical dysplasia, complex, with other brain malformations 1, MIM# 614039) PMID:20829227 PMID:25059107
- ALG1: green, (biallelic; Congenital disorder of glycosylation, type Ik, MIM# 608540) PMID:26931382
- GBA1: green, (biallelic; Gaucher disease, perinatal lethal, MIM# 608013; Gaucher disease, type I, MIM# 230800)
- BCKDHA: green, (biallelic; Maple syrup urine disease, type Ia, MIM# 248600) PMID:34883003 PMID:34556729
- IDH2: green, (monoallelic; D-2-hydroxyglutaric aciduria 2, MIM# 613657) PMID:25778941 PMID:27142242
- IDH1: red, (other; Ollier disease MONDO:0008145; Maffucci syndromeMONDO:0013808)
- COLGALT1 (collagen beta(1-O)galactosyltransferase 1): amber, (biallelic; Brain small vessel disease 3 MIM#618360) PMID:30412317 PMID:33709034
- ALPL: green, (both monoallelic and biallelic; Hypophosphatasia, adult 146300 (AD, AR); Hypophosphatasia, childhood 241510 AR) PMID:19500388 PMID:23688511
- KCNAB3: red, (monoallelic; Neurodevelopmental disorder (MONDO#0700092), KCNAB3-related) PMID:37396552 PMID:32990398
- MTR: green, (biallelic; Homocystinuria-megaloblastic anemia, cblG complementation type, MIM#250940) PMID:25526710 PMID:9683607
- MDN1: red, (biallelic; Genetic epilepsy, MONDO:0100575, MDN1-related) PMID:40217384
- ANKRD17: green, (monoallelic; Chopra-Amiel-Gordan syndrome, MIM# 619504; Intellectual disability) PMID:33909992
- HECW2: green, (monoallelic; Neurodevelopmental disorder with hypotonia, seizures, and absent language, MIM# 617268; intellectual disability) PMID:29807643 PMID:29395664
- GCDH: green, (biallelic; Glutaric aciduria, type I MIM#231670) PMID:25875215
- PGM3 (phosphoglucomutase 3): amber, (both monoallelic and biallelic; Idiopathic focal epilepsy; Immunodeficiency 23, MIM#	615816) PMID:33193641 PMID:24589341
- KCTD3: green, (biallelic; Neurodevelopmental disorder MONDO:0700092, KCTD3-related) PMID:29406573
- SUMF1: red, (biallelic; Multiple sulfatase deficiency MIM#272200) PMID:36980153 PMID:36959582
- FCSK: green, (biallelic; Congenital disorder of glycosylation with defective fucosylation 2, MIM# 618324) PMID:30503518
- KCNA2 (potassium voltage-gated channel subfamily A member 2): green, (monoallelic; Early infantile encephalopathy 32, MIM#616366) PMID:29050392
- CCT3: green, (monoallelic; Neurodevelopmental disorder with speech or visual impairment and brain hypomyelination, MIM# 621034) PMID:39480921
- SMARCC2: green, (monoallelic; Coffin-Siris syndrome 8; OMIM #618362) PMID:30580808
- GLRA2: green, (x-linked; Intellectual developmental disorder, X-linked, syndromic, Pilorge type, MIM# 301076) PMID:35294868
- EIF2B2: green, (biallelic; Leukoencephalopathy with vanishing white matter, MIM#603896; Ovarioleukodystrophy, MIM# 603896) PMID:21484434 PMID:14566705
- TCF4: green, (monoallelic; Pitt-Hopkins syndrome, MIM# 610954) PMID:18728071 PMID:22934316
- CACNA1C: green, (monoallelic; Neurodevelopmental disorder with hypotonia, language delay, and skeletal defects with or without seizures, MIM#	620029) PMID:34163037
- PTS: green, (biallelic; Hyperphenylalaninemia, BH4-deficient, A, MIM# 261640)
- PI4K2A: green, (biallelic; Neurodevelopmental disorder with hyperkinetic movements, seizures and structural brain abnormalities, MIM# 620732) PMID:30564627 PMID:35880319
- JARID2: red, (monoallelic; Developmental delay with variable intellectual disability and dysmorphic facies MIM#620098)
- CACNA2D1: amber, (biallelic; Developmental and epileptic encephalopathy 110, MIM# 620149) PMID:35293990
- ZEB2: green, (monoallelic; Mowat-Wilson syndrome, MIM# 235730; MONDO:0009341) PMID:29300384 PMID:27831545
- PAFAH1B1: green, (monoallelic; Lissencephaly 1, MIM# 607432; Subcortical laminar heterotopia, MIM# 607432) PMID:11754098 PMID:18285425
- AFG3L2: red, (both monoallelic and biallelic; Spastic ataxia 5, autosomal recessive MIM#614487; Spinocerebellar ataxia 28 MIM#610246) PMID:25401298 PMID:22022284
- MAF: green, (monoallelic; Ayme-Gripp syndrome (MIM#601088)) PMID:30160832 PMID:34643041
- CACNA1G: green, (monoallelic; Spinocerebellar ataxia 42, early-onset, severe, with neurodevelopmental deficits, MIM#618087) PMID:29878067
- GOSR2: green, (biallelic; Epilepsy, progressive myoclonic 6 , MIM#614018) PMID:21549339 PMID:24458321
- CAPRIN1: green, (monoallelic; Neurodevelopmental disorder with language impairment, autism, and attention deficit-hyperactivity disorder, MIM#	620782; Neurodegeneration, childhood-onset, wit) PMID:35979925 PMID:35977029
- PHACTR1: green, (monoallelic; Epileptic encephalopathy, early infantile, 70, MIM#	618298) PMID:23033978 PMID:30256902
- FOXRED1: green, (biallelic; Leigh syndrome due to mitochondrial complex I deficiency, MIM#256000) PMID:20858599 PMID:20818383
- CMIP: green, (monoallelic; Neurodevelopmental disorder, MONDO:0700092) PMID:42386996 PMID:28504353
- KCNQ2: green, (monoallelic; Epileptic encephalopathy, early infantile, 7, 613720; Seizures, benign neonatal, 1, 121200) PMID:25959266 PMID:32917465
- ARSA: green, (biallelic; Metachromatic leukodystrophy - # 250100; Arylsulfatase A deficiency) PMID:10987380
- EIF2B4: green, (biallelic; leukoencephalopathy with vanishing white matter MONDO:0011380) PMID:11835386 PMID:12707859
- FZR1: green, (monoallelic; Developmental and epileptic encephalopathy 109, MIM# 620145) PMID:34788397
- EHMT1 (euchromatic histone lysine methyltransferase 1): green, (monoallelic; Kleefstra syndrome 1, MIM# 610253; MONDO:0027407) PMID:16826528 PMID:19264732
- OXR1: green, (biallelic; Cerebellar hypoplasia/atrophy, epilepsy, and global developmental delay, MIM#	213000) PMID:31785787 PMID:22028674
- RARS1: green, (biallelic; Leukodystrophy, hypomyelinating, 9 (# 616140)) PMID:31814314
- GLS: green, (both monoallelic and biallelic; Epileptic encephalopathy, early infantile, 71, MIM# 618328; Infantile cataract, skin abnormalities, glutamate excess, and impaired intellectual development MOND) PMID:30575854 PMID:38622440
- SETD1B: green, (monoallelic; Epilepsy with myoclonic absences; intellectual disability) PMID:29322246 PMID:31440728
- DIP2C: green, (monoallelic; Neurodevelopmental disorder (MONDO#0700092), DIP2C-related)
- PACS1: green, (monoallelic; Schuurs-Hoeijmakers syndrome (MIM# 615009)) PMID:26842493 PMID:23159249
- GNB5: green, (biallelic; gnb5-related intellectual disability-cardiac arrhythmia syndrome MONDO:0014953; Lodder-Merla syndrome, type 1, with impaired intellectual development and cardia) PMID:27523599 PMID:27677260
- DBT: green, (biallelic; Maple syrup urine disease, type II (MIM#248600))
- PLXNA1: green, (both monoallelic and biallelic; Dworschak-Punetha neurodevelopmental syndrome, MIM# 619955) PMID:34054129
- RTTN: green, (biallelic; Microcephaly, short stature, and polymicrogyria with seizures, MIM# 614833) PMID:30879067
- PRMT7: green, (biallelic; Short stature, brachydactyly, intellectual developmental disability, and seizures, MIM# 617157) PMID:26437029 PMID:27718516
- COX11: green, (biallelic; Mitochondrial disease (MONDO:0044970), COX11-related) PMID:36030551
- U2AF2: green, (monoallelic; Developmental delay, dysmorphic facies, and brain anomalies, MIM# 620535) PMID:34112922 PMID:37092751
- PIP5K1C: green, (monoallelic; Neurodevelopmental disorder with intellectual, visual, and language impairment MIM#621635) PMID:37451268
- PGM2L1: green, (biallelic; Neurodevelopmental disorder, MONDO:0700092, PGM2L1-related) PMID:33979636
- GRN: green, (biallelic; Ceroid lipofuscinosis, neuronal, 11	614706) PMID:31855245
- FLNA: green, (x-linked; Heterotopia, periventricular, 1, MIM#	300049) PMID:30089473
- EIF2B3: green, (biallelic; leukoencephalopathy with vanishing white matter MONDO:0011380) PMID:11835386 PMID:19158808
- ALDH3A2: green, (biallelic; Sjogren-Larsson syndrome, MIM# 270200)
- UGGT1: green, (biallelic; Congenital disorder of glycosylation, type IICC, MIM# 621381) PMID:40267907
- CHKA: green, (biallelic; Neurodevelopmental disorder with microcephaly, movement abnormalities, and seizures, MIM#620023) PMID:35202461
- ATP2B1: green, (monoallelic; Intellectual developmental disorder, autosomal dominant 66, MIM# 619910)
- CAMK2B: green, (monoallelic; Mental retardation, autosomal dominant 54, MIM# 617799) PMID:29100089 PMID:29560374
- GABRB2: green, (monoallelic; Epileptic encephalopathy, infantile or early childhood, 2, MIM# 617829) PMID:27789573 PMID:29100083
- CELF2: green, (monoallelic; Developmental and epileptic encephalopathy 97, MIM#619561) PMID:33131106
- SMARCB1 (SWI/SNF related BAF chromatin remodeling complex subunit B1): green, (monoallelic; Coffin-Siris syndrome 3, MIM# 614608; Epilepsy) PMID:33006724 PMID:22426308
- EFHC1: red, (monoallelic; {Epilepsy, juvenile absence, susceptibility to, 1}, 607631; {Myoclonic epilepsy, juvenile, susceptibility to, 1}, 254770) PMID:31056551 PMID:28370826
- NDP: red, (x-linked; Norrie disease, MIM#310600) PMID:17334993
- CASK: green, (x-linked; FG syndrome 4 MIM#300422; Intellectual developmental disorder and microcephaly with pontine and cerebellar hypoplasia MIM#300749) PMID:24278995
- COG4: amber, (biallelic; Congenital disorder of glycosylation, type IIj, MIM#613489)
- USP18: green, (biallelic; Pseudo-TORCH syndrome 2, MIM#617397) PMID:12833411 PMID:27325888
- ISCA1 (iron-sulfur cluster assembly 1): green, (biallelic; Multiple mitochondrial dysfunctions syndrome 5, MIM#	617613) PMID:28356563 PMID:32092383
- MT-CYB: green, (mitochondrial; mitochondrial respiratory chain complex deficiency, MONDO:0000066, MT-CYB-related) PMID:39858655 PMID:34804306
- ATAD1: green, (biallelic; Hyperekplexia 4, MIM#618011) PMID:28180185 PMID:29390050
- GRIN2A (glutamate ionotropic receptor NMDA type subunit 2A): green, (both monoallelic and biallelic; Epilepsy, focal, with speech disorder and with or without mental retardation, MIM# 245570) PMID:30544257 PMID:35983985
- SLC35A1: amber, (biallelic; Congenital disorder of glycosylation, type IIf, MIM# 603585) PMID:28856833 PMID:23873973
- WDR62: green, (biallelic; Microcephaly 2, primary, autosomal recessive, with or without cortical malformations, MIM# 604317; MONDO:0011435) PMID:21834044 PMID:20890278
- DOP1A: green, (both monoallelic and biallelic; Neurodevelopmental disorder, MONDO:0700092, DOP1A-related) PMID:42164854 PMID:38818041
- MT-TF: green, (mitochondrial; Mitochondrial disease (MONDO:0044970), MT-TF-related) PMID:14659412 PMID:9771776
- MT-TW: green, (mitochondrial; Mitochondrial disease (MONDO:0044970), MT-TW-related) PMID:7695240 PMID:9266739
